GO term: negative regulation of DNA endoreduplication
Species: Drosophila melanogaster
Database: Gene Ontology annotations
Description: Any process that stops, prevents, or reduces the frequency, rate or extent of DNA endoreduplication.
Identifier: GO:0032876
Synonyms: down regulation of DNA endoreduplication; down-regulation of DNA endoreduplication; downregulation of DNA endoreduplication; negative regulation of DNA endoreplication; negative regulation of DNA re-duplication
Parent terms: is a negative regulation of cell cycle process; is a regulation of DNA endoreduplication; is a negative regulation of DNA-templated DNA replication
Regulates: negatively regulates DNA endoreduplication
Aspect: biological process
Evidence codes: IMP mutant phenotype

Genes annotated directly (2):
- esg (escargot): involved in, IMP PMID:7958894
- wg (wingless): involved in, IMP PMID:20430750
